Gene list: regulation of atrial cardiac muscle cell membrane depolarization
Species: Homo sapiens
Database: Harmonizome dataset GO Biological Process Annotations
Description: Any process that modulates the establishment or extent of a membrane potential in the depolarizing direction away from the resting potential in an atrial cardiomyocyte. (Gene Ontology, GO_0060371)
Link: http://amigo.geneontology.org/amigo/term/GO:0060371
Set type: biological process
Association: gene-biological process associations from curated gene annotations
Measurement: association by literature curation

Genes (8):
CACNA1G GJA1 GJA5 SCN10A SCN1B SCN2B SCN3B SCN5A
